Regulator: Egr2 (early growth response 2)
Species: Mus musculus
Database: RegNetwork

Targets (696):
1110020A21Rik, 1500009L16Rik, 1700012D01Rik, 1700092C10Rik, 2310011J03Rik, 2310022B05Rik, 2810403D21Rik, 5031439G07Rik, 9030612E09Rik, 9530052E02Rik, 9530082P21Rik, A330033J07Rik, A330041J22Rik, Acin1, Ackr1, Acsl5, Actn1, Adcy1, Adipoq, Adprs, Adra1d, Adss, Agap1, Agap3, Agfg1,
Agfg2, Agpat1, AI661453, Ak8, Alg9, Ank, Ankle2, Ankrd60, Ap1s1, Apba1, Arap2, Arc, Arid4b, Arih1, Ark2c, Arl4c, Arl8b, Arpp21, Arx, Aspdh, Asxl3, Ate1, Atg4b, Atoh7, Atosb,
Atp2a2, Atp5mc3, Atp5pf, Atp6v0c, Atp6v0c-ps2, Atp6v1c1, Atp6v1f, Atxn1, Atxn2l, AW554918, B4galt2, Bahd1, BC006965, BC057079, BC065397, BC096441, Bcl9, Bcl9l, Bcor, Begain, Bptf, Bricd5, Brox, Ca11, Cacna1d,
Cacna1e, Cacna1g, Cacna1h, Cacng6, Cadm1, Caly, Camk1, Camk2b, Camta1, Cbarp, Cbx2, Cbx3, Ccdc102a, Ccdc124, Ccdc85a, Ccdc91, Ccne1, Cd40lg, Cdk19, Cdk8, Cdkn2c, Cdyl, Cebpa, Cebpb, Celf4,
Cep70, Chmp2a, Chmp2b, Chpf, Chst8, Cic, Cidea, Clec16a, Clk4, Cltc, Cmas, Cmtr2, Cnnm4, Cnot9, Col4a2, Colec12, Coxfa4l2, Cpeb1, Crip2, Crtc2, Crtc3, Csnk1g1, Cstf3, Ctdsp1, Ctps2,
Ctsk, Ctsl, Cxxc5, Cyb561d1, Cyp39a1, Cyp46a1, D630045J12Rik, D930032P07Rik, Dbndd2, Dbp, Dcaf10, Dchs1, Dctn2, Ddah1, Ddhd1, Ddn, Ddx20, Des, Dido1, Dlk1, Dlk2, Dnmt3b, Dock3, Dop1a, Dqx1,
Drap1, Drd4, Dsc3, Dscam, Dync1i1, Dynll1, Dynll2, Dzip1, E130304I02Rik, Efnb3, Egr1, Ehbp1l1, Ehmt1, Eif3b, Eml2, Epha1, Ephb3, Erf, Ergic3, Eri3, Esrra, F3, Fabp7, Fam114a1, Fam131b,
Fam171a1, Fam20a, Fam221b, Fam89b, Fas, Fasl, Fbxo30, Fbxo33, Fchsd2, Fev, Fhdc1, Flicr, Fmnl2, Fosb, Foxi3, Foxl2os, Foxp2, Foxp3, Fra10ac1, Frmd6, Frmpd1, Frs2, Fzd3, Fzd9, Gabrq,
Galnt14, Galnt16, Gamt, Ganc, Garem1, Gbe1, Gemin7, Gfi1, Gh, Git1, Gjb3, Gjd3, Gm10421, Gm11190, Gm14204, Gm14634, Gm15941, Gm16576, Gm20199, Gm5089, Gmeb2, Gnb1, Gnb2, Got1, Gpatch8,
Gpr27, Gprc5c, Grm8, Gse1, Gtf2h3, H2-DMa, Hdac9, Heca, Heg1, Hic1, Hmga1, Hmga1b, Hnrnpab, Hnrnpdl, Hnrnpul2, Hoxa2, Hoxa4, Hoxb2, Hoxc9, Hoxd10, Hpcal1, Hprt1, Hr, Hspa1a, Hspa1b,
Hspa2, Hspa8, Hspb9, Htra3, Hyal2, Icam5, Igf2, Igf2os, Immp2l, Ing2, Ino80dos, Ints6, Isl2, Itpka, Jade2, Jag2, Kat6b, Kat7, Kcna1, Kcnb1, Kcnc3, Kcng3, Kcnh3, Kcnip2, Kcnmb4,
Kcnn2, Kcnq4, Kcnq5, Kcns2, Kctd13, Kdm4b, Kif1c, Kif2c, Kis2, Klc3, Klf5, Klhl10, Klhl31, Kremen2, Lancl3, Lbhd2, Ldlrad3, Lef1, Lin7b, Lmntd2, Lnpk, Lratd2, Lrp10, Lrrc10b, Lrrc42,
Lsm2, Luzp1, Ly6g6e, Lzts3, Macir, Macrod1, Mamdc4, Map2k2, Map3k10, Map3k3, Map3k5, Mapk8ip3, Mark3, Mastl, Matr3, Maz, Mchr1, Mcmbp, Mdga2, Mecom, Med1, Med10, Med11, Med12, Med13,
Med14, Med15, Med16, Med17, Med18, Med19, Med21, Med23, Med25, Med26, Med27, Med30, Med31, Med4, Med7, Meis1, Metrnl, Mettl25b, Mfng, Micu2, Mir106a, Mir1187, Mir1249, Mir130c, Mir18b,
Mir19b-2, Mir20b, Mir3100, Mir330, Mir363, Mir375, Mir483, Mir5124b, Mir5131, Mir574, Mir6240, Mir6244, Mir6378, Mir92-2, Mis12, Mlx, mmu-miR-106a-3p, mmu-miR-106a-5p, mmu-miR-1249-3p, mmu-miR-1249-5p, mmu-miR-135a-2-3p, mmu-miR-135a-5p, mmu-miR-18b-3p, mmu-miR-18b-5p, mmu-miR-1930-3p,
mmu-miR-1930-5p, mmu-miR-19b-2-5p, mmu-miR-19b-3p, mmu-miR-20b-3p, mmu-miR-20b-5p, mmu-miR-299a-3p, mmu-miR-299a-5p, mmu-miR-301a-3p, mmu-miR-301a-5p, mmu-miR-3059-3p, mmu-miR-3059-5p, mmu-miR-3100-3p, mmu-miR-3100-5p, mmu-miR-3105-3p, mmu-miR-3105-5p, mmu-miR-330-3p, mmu-miR-330-5p, mmu-miR-344d-1-5p, mmu-miR-344d-2-5p, mmu-miR-344d-3p, mmu-miR-345-3p, mmu-miR-345-5p, mmu-miR-363-3p, mmu-miR-363-5p, mmu-miR-375-3p,
mmu-miR-375-5p, mmu-miR-379-3p, mmu-miR-379-5p, mmu-miR-383-3p, mmu-miR-383-5p, mmu-miR-411-3p, mmu-miR-411-5p, mmu-miR-483-3p, mmu-miR-483-5p, mmu-miR-574-3p, mmu-miR-574-5p, mmu-miR-615-3p, mmu-miR-615-5p, mmu-miR-6418-3p, mmu-miR-6418-5p, mmu-miR-92a-2-5p, mmu-miR-92a-3p, Mnt, Morc2a, Morc3, Mov10, Mrpl28, Mrpl34, Mrpl48, Mrpl53,
Mrtfb, Msh5, Msl2, Mtch1, Mtus2, Mus81, Myo9a, Myog, N4bp2l1, Nab1, Nab2, Nacc1, Nanos1, Nav2, Ncoa3, Ndfip1, Nkiras2, Nkx2-2os, Nlk, Nol4l, Npr3, Nptx1, Nptx2, Nr2e1, Nr3c1,
Nrcam, Nt5e, Ntn4, Orc4, Osgep, Otud5, P2ry1, Pabir2, Pabpc1, Pabpc4, Pafah1b1, Pafah1b3, Paqr4, Pard6b, Parp1, Pax2, Pcbp1, Pcif1, Pcsk2, Pcsk7, Pcx, Pdcd6ip, Pde4a, Pdgfrb, Pdlim7,
Pdzd7, Pex13, Pgp, Phactr1, Phpt1, Pi4k2a, Pias2, Pik3r1, Pim1, Plec, Plekha1, Pnck, Pofut1, Polg, Pou3f1, Ppara, Pparg, Ppargc1a, Ppfia3, Ppm1b, Ppox, Ppp1r13l, Ppp1r3e, Ppp2r2a, Ppp2r2c,
Ppp2r5a, Ppp4r2, Ppt2, Pradc1, Prickle1, Prkaa2, Prkaca, Prkag1, Prkar2b, Prkcd, Prmt6, Prpf3, Prr14l, Prr15, Prr3, Ptchd1, Ptges, Pth1r, Ptms, Pura, Purb, R3hdm4, Rab1, Rab37, Rai1,
Ralyl, Rap1a, Rarg, Rasgef1a, Rbbp6, Rbbp7, Rbm38, Rc3h2, Rcc1l, Reep5, Rere, Rgs14, Rhcg, Rims1, Rnaseh2a, Rnf123, Rnf207, Rpl10, Rps19bp1, Rragc, Rrbp1, Rsbn1, Rsf1, Rtn2, Runx1,
Rxra, Rxrb, Sack1h, Scamp2, Scap, Scarna17, Scn5a, Scnn1b, Scoc, Sdk1, Sec14l5, Sec61g, Sel1l3, Septin5, Septin7, Septin9, Sertad1, Sesn1, Sez6l2, Sf3b4, Sft2d2, Sh2b3, Shisa2, Shroom2, Shroom4,
Sin3a, Sirt1, Skil, Slc16a6, Slc22a17, Slc22a23, Slc25a23, Slc25a28, Slc25a39, Slc35h1, Slc37a1, Slc66a2, Slc6a8, Smarcd2, Smg7, Smyd5, Sncaip, Snora70, Sntg1, Snx11, Socs2, Socs5, Sort1, Sox2, Sox4,
Sox8, Spint1, Spmip1, Spns1, Spred3, Spsb4, Sptbn4, Srf, Srgap1, Srsf4, Ssbp2, Ssc5d, St3gal2, Stambp, Sumo2, Swsap1, Taf11, Tbc1d10a, Tcta, Tdrkh, Teddm2, Tent4a, Tet3, Tfap4, Tgfb1,
Thoc6, Thpo, Tlcd1, Tmem117, Tmem158, Tmem223, Tmsb10, Tnf, Tnfrsf12a, Tnfsf12, Tnip2, Tnrc18, Tomm70a, Trib2, Trio, Trmt112, Trp53, Trp53i11, Tsen34, Ttc3, Ttyh3, Tubb6, Tusc3, Twist2, Ubash3b,
Ubc, Ube2d3, Ube2m, Ube2z, Ubr4, Ubtf, Uchl3, Ugdh, Umad1, Unc13a, Uprt, Usf1, Usf3, Usp1, Usp25, Usp35, Usp48, Vamp7, Vav2, Washc4, Wdfy3, Wnt1, Wnt10b, Wnt11, Wnt2b,
Wnt5a, Wwp2, Xk, Xpo6, Xpr1, Zbtb7a, Zbtb8os, Zfhx2os, Zfp281, Zfp423, Zfp462, Zfp516, Zfp597, Zfp609, Zfp646, Zfp661, Zfp804a, Zfp821, Zfp90, Zswim1, Zswim6
